# Human adenovirus 34 DNA polymerase (gene: E2B)

Organism: Homo sapiens
Source: Enrichr library Virus-Host PPI P-HIPSTer 2020
Set type: human proteins that interact, or are predicted to interact, with a virus or viral protein
Resource: http://phipster.org/

Genes (17):
APP, BAG3, BRCA1, CDK2, CTNNB1, EGFR, ELAVL1, FN1, GRB2, GSK3B, HSP90AA1, RAD23B, SUMO2, UBC, UBD, VCAM1, YWHAE
